Curated Gene Ontology annotations of one organism
Evidence codes: ISS sequence or structural similarity

mitochondrial inner membrane (cellular component, GO:0005743)
- MT-CYB (Cytochrome b): located in, ISS

Organism: Sorex hydrodromus
